Disease: aceruloplasminemia
Species: Mus musculus
Database: Rat Genome Database disease ontology annotations
Description: An iron metabolism disease that has material basis in a mutation in the ceruloplasmin gene characterized by progressive neurodegeneration of the retina and basal ganglia and diabetes mellitus.
Identifier: DOID:0050711
Synonyms: CP-RELATED CONDITION; DEFICIENCY OF FERROXIDASE; familial apoceruloplasmin deficiency; hereditary hypoceruloplasminemia; NBIA10; neurodegeneration with brain iron accumulation-10
Parent terms: is a autosomal recessive disease; is a neurodegenerative disease; is a iron metabolism disease; is a inherited metabolic disorder
Evidence codes: IAGP association of genotype and phenotype; ISO sequence orthology

Genes annotated directly (2):
- Slc40a1 (solute carrier family 40 (iron-regulated transporter), member 1): ISO from CTD PMID:20655381
- Cp (ceruloplasmin): IAGP from MouseDO; ISO from OMIM; ISO from ClinVar PMID:10997552; 1 more
